NUDCD3
Homo sapiens, Harmonizome dataset NURSA Protein-Protein Interactions

NudC domain containing 3. The product of this gene functions to maintain the stability of dynein intermediate chain. Depletion of this gene product results in aggregation and degradation of dynein intermediate chain, mislocalization of the dynein complex from kinetochores, spindle microtubules, and spindle poles, and loss of gamma-tubulin from spindle poles. The protein localizes to the Golgi apparatus during interphase, and levels of the protein increase after the G1/S transition. [provided by RefSeq, Jul 2008] (NCBI Entrez Gene Database, 23386)

Link: http://www.ncbi.nlm.nih.gov/gene/23386
Set type: interacting protein
Association: protein-protein associations by co-occurrence of proteins in complexes recovered using IP-MS
Measurement: protein complex by immuno-precipitation followed by mass spectrometry

Genes (6):
- EDC4 (enhancer of mRNA decapping 4)
- NAP1L1 (nucleosome assembly protein 1 like 1)
- DNAH2 (dynein axonemal heavy chain 2)
- SPACA7 (sperm acrosome associated 7)
- DLD (dihydrolipoamide dehydrogenase)
- ARNT (aryl hydrocarbon receptor nuclear translocator)
